# PMC4836034 F1

Organism: Homo sapiens
Source: Enrichr library PFOCR Pathways 2023
Set type: genes read from a pathway figure of a published paper
Resource: https://pfocr.wikipathways.org/

Genes (9):
- RUBCN (rubicon autophagy regulator)
- TBK1 (TANK binding kinase 1)
- BECN1 (beclin 1)
- UVRAG (UV radiation resistance associated)
- ULK1 (unc-51 like autophagy activating kinase 1)
- EIF2AK2 (eukaryotic translation initiation factor 2 alpha kinase 2)
- PPP1CA (protein phosphatase 1 catalytic subunit alpha)
- SQSTM1 (sequestosome 1)
- ULK2 (unc-51 like autophagy activating kinase 2)

Study: PMC4836034
